Organism: Mus musculus
Source: miEAA, miRWalk GO mature

microRNAs (8):
mmu-miR-30e-5p, mmu-miR-7b-5p, mmu-miR-181a-5p, mmu-miR-425-5p, mmu-miR-9-5p, mmu-miR-206-3p, mmu-miR-1a-3p, mmu-miR-324-3p

microRNA set: GO0005922 connexon complex
